Set: anaphase-promoting complex (GO:0005680)
Species: Drosophila melanogaster
Database: FlyEnrichr library GO Cellular Component 2018
Set type: genes annotated to a Gene Ontology cellular component

Genes (11):
- mr (morula)
- fzy (fizzy)
- lmgA (lemming A)
- fzr (fizzy-related)
- shtd (shattered)
- APC10 (Anaphase Promoting Complex subunit 10)
- APC7 (Anaphase Promoting Complex subunit 7)
- Cdc27 (Cell division cycle 27)
- Cdc23 (Cell division cycle 23)
- APC4 (Anaphase Promoting Complex subunit 4)
- ida (imaginal discs arrested)
